GO term: inositol-5-diphosphate-1,2,3,4,6-pentakisphosphate diphosphatase activity
Species: Rattus norvegicus
Database: Gene Ontology annotations
Description: Catalysis of the reaction: 5-diphospho-1D-myo-inositol 1,2,3,4,6-pentakisphosphate + H2O = 1D-myo-inositol 1,2,3,4,5,6-hexakisphosphate + phosphate + H+.
Identifier: GO:0052845
Parent terms: is a inositol diphosphate pentakisphosphate diphosphatase activity
Aspect: molecular function
Evidence codes: EXP inferred from experiment; IBA biological aspect of ancestor; IEA electronic annotation; ISO sequence orthology

Genes annotated directly (4):
- Nudt4 (nudix hydrolase 4): enables, IBA; IEA
- Nudt11 (nudix hydrolase 11): enables, IBA
- Nudt3 (nudix hydrolase 3): enables, EXP PMID:9822604; IBA; IEA; ISO
- LOC134484128 (diphosphoinositol polyphosphate phosphohydrolase 3-alpha): enables, IBA
